IMPERATORIN
Homo sapiens, DSigDB

Evidence: ChEMBL activity

Targets (1):
- CYP3A4 (cytochrome P450 family 3 subfamily A member 4): Potency 5011.9 nM
